# mmu-miR-466j

Organism: Mus musculus
Source: DIANA-TarBase v9

Targets supported by HITS-CLIP (6):
- Lgals7 (lectin, galactose binding, soluble 7)
- Taf4 (TATA-box binding protein associated factor 4)
- Glg1 (golgi apparatus protein 1)
- Ssb (small RNA binding exonuclease protection factor La)
- Arl6ip1 (ADP-ribosylation factor-like 6 interacting protein 1)
- Ercc1 (excision repair cross-complementing rodent repair deficiency, complementation group 1)
